Organism: Homo sapiens
Source: Comparative Toxicogenomics Database

Marker or mechanism genes (41):
- NPPB (natriuretic peptide B): PMID 16014188
- RCAN1 (regulator of calcineurin 1): PMID 15906378
- POU5F1 (POU class 5 homeobox 1): PMID 26507003
- CAV3 (caveolin 3): PMID 21082655
- CBFB (core-binding factor subunit beta): PMID 17022082
- AFF4 (ALF transcription elongation factor 4): PMID 25730767
- VEGFA (vascular endothelial growth factor A): PMID 26073000
- MTHFR (methylenetetrahydrofolate reductase): PMID 16524890
- ZEB2 (zinc finger E-box binding homeobox 2): PMID 17478475
- AHR (aryl hydrocarbon receptor): PMID 19261855
- EDN1 (endothelin 1): PMID 9671575
- EDNRA (endothelin receptor type A): PMID 9811577
- PITX2 (paired like homeodomain 2): PMID 10499585
- GNA11 (G protein subunit alpha 11): PMID 9687499
- SLC29A3 (solute carrier family 29 member 3): PMID 20140240
- GP1BB (glycoprotein Ib platelet subunit beta): PMID 15213848
- ECE1 (endothelin converting enzyme 1): PMID 9449665, 9915973
- GDF1 (growth differentiation factor 1): PMID 28991257
- GNAQ (G protein subunit alpha q): PMID 9687499
- KLF4 (KLF transcription factor 4): PMID 20439457
- IRX5 (iroquois homeobox 5): PMID 22581230
- STRA6 (signaling receptor and transporter of retinol STRA6): PMID 17273977
- UFD1 (ubiquitin recognition factor in ER associated degradation 1): PMID 10024240
- NIPBL (NIPBL cohesin loading factor): PMID 19763162
- SAP130A: PMID 28530678
- EYA1 (EYA transcriptional coactivator and phosphatase 1): PMID 15493068
- HAND2 (heart and neural crest derivatives expressed 2): PMID 9671575
- MAML3 (mastermind like transcriptional coactivator 3): PMID 23708190
- MYH6 (myosin heavy chain 6): PMID 28991257
- HOXA3 (homeobox A3): PMID 1673020
- JAG1 (jagged canonical Notch ligand 1): PMID 12022040
- HOXA1 (homeobox A1): PMID 21940751
- THAS (thoracoabdominal syndrome): PMID 2139758, 4039891
- TGFB2 (transforming growth factor beta 2): PMID 9217007
- ABL1 (ABL proto-oncogene 1, non-receptor tyrosine kinase): PMID 28288113
- ABCB1 (ATP binding cassette subfamily B member 1): PMID 23874772
- FOLR1 (folate receptor alpha): PMID 17286298
- GDF3 (growth differentiation factor 3): PMID 22613031
- HIF1A (hypoxia inducible factor 1 subunit alpha): PMID 26073000
- AHR2: PMID 27576004
- TBX1 (T-box transcription factor 1): PMID 17000704

Disease: Heart Defects, Congenital
Identifier: MESH:D006330
